HepG2 glucose transporter (SLC2A1)
Therapeutic Target Database, preclinical target

Gene: SLC2A1
Synonyms: Solute carrier family 2, facilitated glucose transporter member 1; HepG2 glucosetransporter; Glucose transporter type 1, erythrocyte/brain; GLUT1; GLUT-1
Class: Major facilitator
Function: Facilitative glucose transporter. This isoform may be responsible for constitutive or basal glucose uptake. Has a very broad substrate specificity; can transport a wide range of aldoses including both pentoses and hexoses.

Drugs by highest clinical status
Preclinical: WZB-117
